# long-chain fatty-acyl-CoA metabolic process

Organism: Homo sapiens
Source: Harmonizome dataset GO Biological Process Annotations 2023
Set type: biological process
Association: gene-biological process associations from curated gene annotations
Measurement: association by literature curation

The chemical reactions and pathways involving long-chain fatty-acyl-CoAs, any derivative of coenzyme A in which the sulfhydryl group is in a thioester linkage with a long-chain fatty-acyl group. Long-chain fatty-acyl-CoAs have chain lengths of C13 or more. (Gene Ontology, GO_0035336)

Genes (24):
ACOT7 ACSBG1 ACSBG2 ACSF3 ACSL1 ACSL3 ACSL4 ACSL5 ACSL6 DGAT1 DGAT2 ELOVL1 ELOVL2 ELOVL3 ELOVL5 ELOVL6 ELOVL7 FAR1 FAR2 HACD1 HACD2 HSD17B12 TECR THEM5

Link: http://amigo.geneontology.org/amigo/term/GO_0035336
